Organism: Xenopus tropicalis
Source: Gene Ontology annotations
Aspect: molecular function
Evidence codes: IBA biological aspect of ancestor; IEA electronic annotation

Genes annotated directly: enables, IEA (17):
abl1, abl2, dcp2, lap3, mgat1, mre11, npepl1, nudt7, pepd, pomgnt1, ppef1, ppef2, ppm1a, ppm1b, smg6, xpnpep3, xxylt1

Genes annotated directly: enables, IBA (9):
pck1, sod2, adprm.2, pck2, fen1, adprm, arg2, arg1, LOC101734301

GO term: manganese ion binding
Binding to a manganese ion (Mn).
Identifier: GO:0030145
Synonyms: manganese binding; Mn binding
Parent terms: is a transition metal ion binding
